muscle system physiology variant
Caenorhabditis elegans, WormBase phenotype annotations

Animals exhibit variations in any physical or chemical process required for cells as a collective unit of the muscle system to carry out their normal functions or activities or be able to perceive and respond to stimuli, compared to control animals.

Identifier: WBPhenotype:0000611
Parent terms: is a organ system physiology phenotype
Child terms with annotated genes: body wall muscle contraction abnormal (13); head muscle contraction variant (1); muscle dystrophy (23); muscle cell physiology variant (115); muscle strength phenotype (1)

Genes whose perturbation gives this phenotype (6):
- ubc-25 (Ubiquitin-conjugating enzyme E2 25): (RNAi) WBPaper00005882
- unc-105 (Degenerin-like protein unc-105): (allele) WB:WBVar00089537
- dbn-1 (DreBriN 1/DreBriN-like (where Drebrin is from Developmentally REgulated BRaIN protein) family homolog): (allele) WBPaper00046990; (RNAi) WBPaper00046990
- exp-2 (BTB domain-containing protein): (allele) WBPaper00003840
- ccar-1 (DBC1/CARP1 catalytically inactive NUDIX hydrolase domain-containing protein;SAP domain-containing ribonucleoprotein): (allele) WB:WBVar00241462
- unc-93 (Putative potassium channel regulatory protein unc-93): (allele) WB:WBVar00144047

Further genes annotated to more specific terms (135):
21ur-12336 21ur-14503 21ur-2256 21ur-2705 21ur-6217 21ur-6759 21ur-7052 21ur-9109 arx-4 atg-7 atn-1 axl-1 azyx-1 bar-1 C04G6.4 cacn-1 ceh-51 clh-3 cst-1 cst-2 cwn-2 daf-18 deb-1 dsh-1 dsh-2
dyb-1 dyc-1 dys-1 egl-1 egl-19 egl-2 egl-20 egl-23 egl-30 egl-4 emb-27 emb-4 emb-8 epi-1 eps-8 erm-1 eva-1 exp-3 F25H2.12 fem-2 fhod-1 gdi-1 gldi-9 goa-1 gpb-2
hlh-1 ifa-3 itr-1 K09E4.1 kin-19 kin-2 lam-1 lam-2 lam-3 let-23 let-413 lev-11 lgg-1 lin-17 lin-18 lit-1 mom-1 mom-4 mpk-1 mtm-3 mua-3 mua-6 mup-2 mup-4 myo-3
nhr-40 pal-1 pat-10 pat-11 pat-12 pat-2 pat-3 pat-4 pat-6 pat-9 pck-1 pezo-1 pkn-1 plc-1 plc-3 pod-1 pop-1 ppk-1 pry-1 rme-2 skn-1 slo-1 snb-1 spn-4 stim-1
stn-1 sup-10 sup-9 tads-1 tln-1 tni-3 tns-1 twk-18 unc-103 unc-11 unc-111 unc-112 unc-113 unc-114 unc-13 unc-15 unc-20 unc-23 unc-26 unc-43 unc-45 unc-47 unc-49 unc-54 unc-60
unc-94 unc-97 vab-1 vab-10 vab-19 vav-1 vit-1 W10C8.17 Y57G11C.t1 zyx-1
